# MAST3 IDG kinase ARCHS4 coexpression

Organism: Homo sapiens
Source: Enrichr library ARCHS4 IDG Coexp
Set type: genes whose expression correlates most with the named gene across public RNA-seq samples
Resource: http://amp.pharm.mssm.edu/archs4

Genes (299):
AAK1, ABCA7, ABTB1, AC018755.18, ADAM8, ADGRE3, ADGRE5, ADGRG3, AF131216.1, AGAP2, AK5, AKNA, ALOX5, AMPD2, ANKRD13D, APBB1IP, APOBEC3A, ARAP1, ARFGEF3, ARHGAP25, ARHGAP26, ARHGAP27, ARHGAP30, ARHGAP45, ARHGAP9,
ARHGDIG, ARHGEF1, ARRB2, ATG16L2, ATP2B2, B3GAT1, B3GNT8, BCL11A, BCL6, C10orf95, C19orf38, C1orf141, CA11, CABP1, CACNA1I, CAMK2A, CAMKK1, CAMKK2, CAMTA2, CBR4, CBX6, CBX7, CCDC88B, CCR3, CDC42SE1,
CEACAM3, CFP, CHGB, CHN1, CLEC7A, CMTM3, CNTN1, CORO1A, CPE, CPPED1, CSF2RB, CSF3R, CTBP1, CXCR1, CXCR2, CYP4F3, CYTH4, DDN, DENND3, DGKZ, DMTN, DNM1, DOK3, DPEP2, DYSF,
EFHD2, ENPP5, ERO1B, EVI2B, FAIM2, FAM157A, FAM163B, FCGR3A, FCGR3B, FFAR2, FGD3, FGR, FKBP8, FMNL1, FPR1, FPR2, FRAT1, GAS7, GCG, GIMAP1, GLRA1, GLT1D1, GMIP, GNAO1, GPBAR1,
GPSM3, GRIN1, GRK2, GZMM, HCK, HCLS1, HLA-B, HLA-C, HLA-E, HPCA, HRH2, ICAM3, IDS, IFITM2, IL17RA, IL6R, INPP5D, INS, IQSEC1, ITGAX, ITM2B, ITPK1, JAK3, JAML, JPH3,
KCNAB2, KCNC4, KCNH3, KCNJ9, KCNT1, KIAA0513, KIF5A, KLF2, LGI3, LILRA1, LILRA2, LILRA5, LILRA6, LILRB3, LL0XNC01-116E7.4, LLNLF-173C4.2, LMTK1, LRCH4, LRRC25, LSP1, MAP4K2, MAPK7, MAPK8IP2, MEFV, MEGF9,
MLC1, MMP25, MNDA, MOB1B, MOB3A, MSRB1, MTMR14, NADK, NBEAL2, NCDN, NCF1, NCF1B, NCF1C, NCF2, NCF4, NFAM1, NGEF, NKX2-2, NLRP1, NLRP12, NPTXR, NRGN, NTNG2, OAF, OR52K3P,
OR6K1P, OSTN, P2RY13, PACSIN1, PADI4, PAK1, PARP9, PCSK2, PEMT, PHF24, PHOSPHO1, PHYHIP, PIK3CD, PLCB2, PNMA8B, PPP1R3E, PPP2R2C, PREX1, PRKCB, PROK2, PSD, PSD4, PSTPIP1, PTAFR, PTEN,
PTK2B, PTPRN, PTPRN2, QPCT, R3HDM2, R3HDM4, RAB11FIP4, RAP1GAP2, RAPGEF4, RASGRF1, RASGRP4, RASSF2, RASSF5, RGS14, RIN2, RIPOR2, RITA1, RNASEK, RNF166, RNPEPL1, RP11-206L10.2, RP11-34P13.15, RP11-34P13.16, RP4-669L17.8, RPH3A,
RUNDC3A, S1PR4, SAP25, SCG3, SCG5, SCGN, SCN2B, SEC22B, SELPLG, SEMA4D, SIGLEC10, SIGLEC14, SIGLEC5, SIRPA, SIRPB1, SIRPB2, SLC11A1, SLC12A5, SLC12A9, SLC17A7, SLC30A8, SLC45A4, SLC6A17, SLC6A7, SLC8A2,
SMAP2, SNAP25, SNCB, SNPH, SORL1, SPI1, SPOCK2, SPTBN4, SSH2, SSR4, SSTR3, STXBP1, SV2B, SVOP, SYN1, SYN2, SYP, TBC1D10C, TECPR2, TFEB, THEMIS2, TLR8, TM4SF4, TMED4, TMEM154,
TMX4, TNFRSF10C, TNK2, TOX4, TPPP, TRAPPC14, TSC22D4, TSPAN7, TSPYL1, UCN3, UNC13A, VAMP2, VNN2, VOPP1, VSIR, VSNL1, WAS, WBP2, WDR88, XPO6, YPEL3, ZDHHC18, ZDHHC2, ZNF467
